Organism: Homo sapiens
Source: Gene Ontology annotations
Aspect: molecular function
Evidence codes: IBA biological aspect of ancestor; IDA direct assay; IEA electronic annotation

Genes annotated directly (1):
- GHSR: enables, IDA PMID:11322507; IDA PMID:8688086; IBA; IEA

GO term: growth hormone secretagogue receptor activity
Combining with ghrelin to initiate a change in cell activity.
Identifier: GO:0001616
Synonyms: ghrelin receptor activity
Parent terms: is a G protein-coupled receptor activity
